# 75 min post first-cleavage Ce

Organism: Caenorhabditis elegans
Source: WormBase development annotations

The time period encompassing the 75th minute post first cleavage at 20 Centigrade with respect to Sulston's lineage tree.

Genes expressed at this stage (1):
- ref-1 (Regulator of fusion ref-1): WBPaper00040986

Identifier: WBls:0000186
Parent terms: is a occurrent; is a C. elegans life stage occurring during blastula embryo; part of blastula embryo Ce
